# Anilazine

Organism: Homo sapiens
Source: DSigDB
Evidence: PubChem bioassay activity

Targets (1):
- NFKB1 (nuclear factor kappa B subunit 1): Potency 25.1189 uM
